# Single ventricular heart

Organism: Homo sapiens
Source: Enrichr library Rare Diseases GeneRIF Gene Lists
Set type: genes associated with a disease
Resource: https://www.ncbi.nlm.nih.gov/gene/about-generif

Genes (104):
ABCB1, ABCC1, ACE, ACE2, ACSM3, ADIPOQ, ADORA1, ADORA3, ADRA2C, ADRB1, ADRB2, AGT, AGTR1, AGTR2, APOE, AR, CACNA1C, CACNA2D1, CACNB2, CASQ2, CCL2, CD34, CMYA5, CRP, CYBA,
CYP11B2, DSG2, EDN1, EDNRA, ERBB2, ESR1, ESR2, FGF12, FGF23, GATA4, GDF1, GHSR, GJA1, GJA5, GNAS, GNB3, HCN4, HRC, HSPA1B, ICAM1, IGF1, ISL1, ITGB3, JUP, KCND2,
KCNE1, KCNH2, KCNJ1, KCNJ11, KCNJ2, KCNK3, KCNQ1, KLF15, LEP, LEPR, LGALS3, LMNA, MMP9, MTHFR, MTRR, MYBPC3, MYH7, NFATC1, NKX2-5, NOS1AP, NOS3, NOTCH1, NPPA, NPPB, NRG1,
PKP2, PLN, POMC, PPARA, PPARG, PRDM16, PRKAG2, PRKG1, PSEN1, RNLS, RYR1, RYR2, SCN10A, SCN5A, SMAD3, TBX1, TBX3, TBX5, TGFB2, TGFBR2, TLR4, TLR6, TNF, TNNI3, TNNT2,
TPM1, TTN, VCL, VEGFA
